Organism: Homo sapiens
Source: Harmonizome dataset JASPAR Predicted Human Transcription Factor Targets 2025
Set type: transcription factor
Association: target gene-transcription factor associations predicted using known transcription factor binding site motifs
Measurement: association by computational motif search

Genes (2500):
H4C15, H3C7, SEMA3G, SLC39A13-AS1, KRTAP10-11, TMPRSS4, LRRC37A3, H2BC4, PRAMEF13, VIL1, CORT, AGXT, SLC22A7, PRR20E, CT45A8, IL9R, SPDYE8, TRAPPC8, SGK3, RBMY1D, H2AC11, PKD1L2, PRAMEF14, MPZ, RNF7,
COPS3, BOLA2B, SPATA46, AHNAK, CES5A, OR1B1, CT45A10, DDC, OR6B1, CIMIP1, GALP, BUB1B-PAK6, OR9H1, SCARA3, OR10A6, ZNF556, NOTO, FBXO40, MEAK7, PAFAH1B1, HIPK1, ARID5B, MSANTD5, LGALS7B, CLEC4C,
C1D, RPS15, OBSCN, CARNS1, ZP4, CST7, NMRK2, CFAP73, GREM2, UPK1B, OPN1MW3, PCDHB11, CORO7-PAM16, GYPE, WDR70, IL31RA, SMOX, LRRC31, ZNF492, DLC1, ERVV-2, SGSM3, PCNX4, TM4SF18, CFAP97D2,
POLR1B, NAPSA, LRTM1, TIGAR, GMPR, TRIM51G, FAM181A, CENPC, H2AC4, EPG5, IKBKG, MAML2, THBS2, ATOSA, SP8, WFDC11, TBC1D19, RSPH1, G6PC1, DEFB116, GDI2, SPATA12, NICN1, HNRNPCL3, SNX31,
TNMD, NLRP7, CFI, COLEC11, NIBAN3, SUV39H1, PDZK1, BMP4, DSCAM, UFC1, UBB, RGPD1, CD36, ATP1A4, LGMN, ARL17B, PPP1R15A, BCL2L15, ZNF300, RBM23, OR4P4, ZNF99, NANOGP8, ADORA1, RPS9,
LHFPL2, OR8G1, NOC3L, PRDX5, BRMS1L, PRPF38B, ATAT1, ATP5MG, SAA2, ZPBP, SNORC, ABI3BP, FZD9, NDNF, ITGA3, GLS2, MAP2K6, PFN2, PDPK1, TMEM178A, CPA6, FANCG, RB1CC1, RNASE1, SPDYE21,
TNFSF12, SPRR2E, TUBB8B, CCDC200, C1QBP, ZNF680, A4GNT, OR10P1, SCFD2, TFE3, TMEM39B, PTDSS2, LORICRIN, MYOCOS, PISD, MOGAT1, APOBEC2, GPR107, CDPF1, NIPSNAP3A, PSMB1, RAB26, MAP1LC3B2, YPEL1, OTULIN-DT,
CCRL2, SARDH, ZSWIM1, MOCS2, NTNG2, OR11A1, RTEL1, STMN3, PRAMEF11, SLC27A1, CWC15, ZNF644, OR2J2, OR12D1, SLC51B, OR6K2, ABCA10, PRAMEF4, SPDYE5, MSTN, GIMAP8, MCCC1, TLCD3B, MTERF2, MPP2,
TMEM52B, CPNE1, HEXB, SEC14L2, ZNF260, GRIA1, NGRN, SPANXA2, CLCA4, SSU72L6, RANBP6, SPINK7, CT45A7, GPNMB, GAST, OBI1, KIF2B, SLC1A3, OR8K5, NEIL3, ASDURF, PRR23D2, KRT25, CLCF1, STRC,
BEST1, NUBP2, SPIN3, PSD4, DEFB104B, ZNF57, OCIAD1, SSX3, DCAF4L2, TTC33, PCYT1A, TAS2R7, SSX2B, TMC1, LRP12, SELENOI, ZNF623, PTPMT1, SSX4, OR5D13, MYH10, SLC7A8, CYP3A7-CYP3A51P, GPR142, NPAT,
TEFM, PRRC2B, CYP2D7, CCNY, QPCT, LSG1, COG4, ZNF547, OR51I1, DUSP3, ARHGAP33, SPATA17, CHORDC1, FANCD2OS, CHST4, LYPD4, DMRTC2, ZNF546, CEP89, FAAP24, LRRTM3, SLC17A2, SSX7, OR13C8, SLITRK1,
TMEM53, SMIM18, PCK1, SPHK1, LYG1, SH2D3C, AP4S1, SCGB1C2, OR4X2, ZNF695, ERC2, AKTIP, SYT12, ZFHX3, PRDX4, ASB11, PLCB4, NDUFAB1, MAGEB10, HSH2D, CTLA4, SLC22A8, ZBTB3, PAPPA2, NDUFB7,
CRIPTO3, CCDC186, CD200R1, VSTM1, RALGPS2, MPG, USP53, PIMREG, PYDC1, PDHX, LSMEM1, ZNF581, ZNF580, PPM1N, LDLR, C4BPB, NOP58, MATR3, TMEM243, RASSF8, ALPK3, CYP3A43, MFAP5, RTF1, GPX5,
TRNT1, IL5RA, RRAS2, BTBD16, ZNF254, KIF11, IDE, RPL28, GABPB2, CDC42SE1, ZNF682, KCNN4, ZNF83, BDH2, LONP2, DNAJB6, WDR13, SPSB2, SYMPK, PSMD6, RAB30, GRID2, H2BC11, IHO1, CCDC197,
MYL5, RIPK2, AKAP14, COX5A, RNF133, SCYGR1, CD226, SLC35A1, H2BW1, CLVS1, MARCHF2, GJA5, SMIM39, PLEKHG7, MSANTD3-TMEFF1, GON4L, TRIM63, DCUN1D1, GPR171, KRTAP24-1, TNFRSF1A, M1AP, GRN, PLCG2, ARPC2,
ADAM32, PRSS53, OIT3, SCIMP, RBMY1F, RBMY1E, OR7A17, ERAP2, MYL4, TELO2, TRIM56, CSRP1, MTMR9, RAB33B, OR4D11, AMPD2, TEX13D, ACER1, AQP10, VN1R5, WSB1, IFIT1B, ADCK1, FCSK, BRSK1,
TPP2, NME4, TBL1XR1, PRDX1, URAD, ZNF737, OR11G2, DNAAF4, ZNF451, SPEM3, KDM4D, SMIM31, TBL1X, SUZ12, TAF4B, PYROXD1, OR2C3, DMAP1, PLEKHF2, ARPC3, CASP10, ENTREP1, GNG14, KRTAP2-3, FICD,
GARRE1, RPS12, SPATA31A3, CD1B, GFI1B, LOC112694756, PHGDH, RPL41, EMX1, NBEAL2, ZFAND2A, SMR3B, LHFPL7, S100A12, GTF2E2, SCGB2A1, RBM33-DT, PCDHGA4, MAVS, ZNF157, GOLGA8S, PRAMEF9, CAPSL, MIPEP, APOL6,
CDC42SE2, INSIG2, NR0B2, FCRL4, TRIM64B, RDH16, KIF18A, METTL15, UGT1A7, ZNF723, TAS2R9, ENAM, OR10A3, ANXA8L1, SYCE2, RERE, OR5C1, ZC3H13, TMSB10, C1QC, ESAM, TAFA1, MAPK8IP3, RFPL4B, CNDP2,
UTP11, TRAK2, PSMA7, OR7G1, RGS8, ZNF212, ACSBG2, CABP5, MICAL1, CDC42EP1, CEPT1, OR1S1, SLC18B1, NTMT2, CTSF, SHOC2, SNAPC1, NCKAP5, GRPEL2, OIP5, FKBPL, MS4A6A, RO60, UGT3A2, SMG8,
SEC23A, ZNF417, DEFB131A, C1QTNF3, COL24A1, SRP72, BFSP1, DSTN, NPIPB7, MYO16, TAF8, CCND3, ZNF138, ARHGEF10, KXD1, COX7A2, CLDN8, GPAA1, HLTF, TXNL4A, CHRNA2, FGF12, TTC5, ZNF121, USP17L7,
CDH20, FREM2, PPM1E, TOP3B, SCG2, TMUB2, DEFB119, UMAD1, TUBA8, SERPINA2, MYOM3, CYP7A1, SETMAR, CAPN8, FGF13, ABCB8, PCDHGB1, HOXA10, HOXA10-HOXA9, CELF2, BTNL3, MELK, PREX2, ZFP37, FYB2,
NBPF10, OR7A5, AGPAT4, PCDHB8, CLSTN1, SLC2A3, SPDL1, SNX18, ZNF800, OR2M5, FMNL3, HS2ST1, SELENOF, PGAP1, ADAM21, COX16, SYNJ2BP, SYNJ2BP-COX16, PROC, NRBF2, PCDHGB4, LOXL2, DNAJB5, ATM, BLOC1S3,
H2BC12, NIP7, TEX47, RIT2, HOXC4, MBD3L2B, SLF1, OR2B6, KLHL15, STEAP1, STK32C, OR13G1, HLA-DOA, CBR3, CTAGE8, FNTA, CCDC88A, ARIH1, ARL6, TNFSF12-TNFSF13, CSMD3, CD163, SF3B3, OR2T33, VPS37C,
APBA2, PGM5, IL17F, IPO5, IARS1, MAPRE2, RASL10A, REG4, ZNF135, GLMN, INHBA, HMGXB4, DNALI1, SSTR2, SRD5A3, FGD2, BCHE, APH1B, RFC2, SLC39A9, NSUN6, ARL5B, AP5S1, PMPCB, MPZL2,
BOD1, ZNF276, NPL, UBE2Z, PRAMEF8, MS4A12, ECT2, ZSCAN5C, SEC24D, HOXC12, MS4A8, CXCL10, WAS, CCKAR, SNX7, FAM162A, MRPL43, DCLRE1A, PIK3CA, UBA5, PPIAL4E, VNN2, NPM1, MYPN, RPL22L1,
DAND5, MILR1, IFNL2, POLG2, MED24, FOLR2, SAMD13, PHF6, ADAP2, ZNF844, GTSF1, SLC22A12, SCPPPQ1, SIRT4, NSUN7, PDE4D, SLC17A4, DTWD1, FAM227B, ARLN, CYP2C8, MED21, PSMD14, TOP1, SERTAD2,
ZC3H8, FRRS1, ADAMTS12, IGFLR1, CRYBB1, ALCAM, GOLGA8B, SSX5, ACER3, ZC3HAV1, NBPF8, OR52W1, USP7, ZNF701, VTCN1, ADPRHL1, TECRL, ITGB5, PMP2, ZGPAT, WDR88, LGALS12, SOS1, SHF, EXTL3,
SPDYE11, SPDYE17, SPDYE12, POF1B, EFCAB5, PDE4C, MEIOB, POTEF, PINX1, LGALS8, CFAP20, GPT2, ANXA3, CEP78, XRCC1, PLCD4, ALDH5A1, CPAP, ZNF100, CTSB, CNPY4, HERC5, PAK1IP1, CENPF, CLCA1,
LRFN3, SERPIND1, HTR3C, TAX1BP1, CMTM8, ANKUB1, ARHGEF38, TMCC1, NLRP4, OR10A2, GOLGA1, CLEC3B, CCZ1B, THEMIS, SLC23A1, OR4F17, KRTAP29-1, AAR2, TIPE2, TRIM49D2, TNFAIP8L2-SCNM1, PIGH, MSR1, ZNF79, LSM5,
SPDYE13, TAF13, CASD1, IQCE, SPMIP11, MYH4, ITPR3, LGALS1, CAMSAP3, NDRG1, METAP1, GPSM2, GPR22, ISG20L2, METTL25B, SCOC, DCK, SPDYE18, OR14L1, FRMD6, AFF3, PTGR2, APOL4, MFF, BCO1,
CPLX4, CDK1, SNX11, FAM135A, LIMK1, MAP10, ARMH4, ABHD4, CBY1, SLC27A5, SPACA4, FAM81B, TAF1, ZNF551, TRIM49, COMMD10, DCAKD, UBQLN4, OR8G3, SSX2, GPATCH2, MBD3L4, TMEM278, STAP1, MAOB,
MAPK4, ABCD3, CBLL2, BMX, PAQR5, DUT, PRAP1, ATP6V1G1, MRPS34, COL4A5, SNX4, RPGRIP1, MIS18A, SCIN, C2CD2L, ZNF888, CAPN15, TARP, NOTCH2, RCAN1, RRP12, TMEM218, VWF, FBXO25, TMEM207,
KLHL8, OSCP1, TBP, ZSWIM8, EDDM3A, SEL1L, FAM153A, MMP1, PMM1, IDS, ARGFX, IFNG, COQ3, OR51I2, AKR1C8, OR4K3, HUNK, METTL13, SHPRH, CHID1, SEPSECS, EDNRB, HMOX1, PP2D1, FBXO38,
ODAM, LDB2, BFAR, PARN, MCM7, PBDC1, PGAM4, ARL9, FAM25G, MLST8, TMEM120B, DMRTB1, OSBP2, SULT1A1, OR1L8, AVEN, SCARB1, EID2B, SSR1, HCCS, LRP1B, VCX2, VCX3A, SKP1, ZNF365,
OR2H1, ACKR2, HIGD1A, PADI3, SOCS4, OR13C4, STK17B, OTP, CEP162, CABS1, UBE2D2, CRK, LEAP2, IL20, PDCL2, KRT76, DRG2, RGMB, LNCOG, SPDYE14, PFAS, GPC3, CATSPERB, CFAP95, FSTL5,
THSD1, FIS1, RDH10, ABRA, MDP1, SNRNP35, PRDM4, SEC14L3, HTR4, PIWIL3, RAD51B, IQCB1, CLEC1A, NECAP1, DNAAF11, TMT1B, TSTD2, NAA35, CYP4F2, ETS1, RPAP3, TM4SF5, TRIM58, KRTAP10-7, TFCP2,
IQCF2, OR1D5, LYN, HAUS1, ATP5F1A, OR52J3, IQCF3, HMGCS2, TCIM, SPRY1, RPL15, ZNF843, MESD, CEBPG, UPK3B, RBM17, NANOGNB, PLIN2, ZNF684, CAPN1, ASPA, TPST2, MRNIP, SPDYE16, MAGIX,
NMD3, FGFR1OP2, INTS13, ULBP2, VN1R2, TRMT11, ZNF567, HDAC1, ARHGAP11B, ARHGAP11A-SCG5, NLRC4, DPRX, LSM12, TMSB15C, C8A, ITGB8, PEX11G, AP3B1, NCK1, SORBS2, RAMP2, VPS72, PRPS1L1, ABCC1, CACNA1D,
G3BP2, CHAMP1, SLC13A3, TRIM26, FAM47B, DNAJA3, ACP3, MKRN2OS, SPTAN1, OXA1L, RBPJ, CAPN12, NDRG4, IBSP, LITAFD, OR4D2, CES3, IMPG2, VEGFD, AKR1C2, ARMCX1, GTPBP1, UQCRC1, OR9G9, ARL2BP,
SFTPD, COPS5, ZNF382, GGPS1, BLK, ABCB4, PPIL4, CHTOP, TSC2, SH3BP5, LRRC4C, AMBRA1, F11R, OR6N2, OPRM1, SMIM33, PRMT1, SLC5A11, ABHD13, COPB2, DRC7, TFF3, RBM15, ZDHHC1, TRIB3,
CDK11A, CDK11B, SLC9A9, IFIT3, OR4D9, IFNL1, STING1, POTEB3, SPACA9, PPP2CB, VPS26B, ADAMDEC1, IL13RA1, OR11H1, OR11H12, LAMP5, ARMCX2, NDUFAF1, IL2RB, TAF1L, KRTAP10-10, AGER, TAS2R60, SCGB1D2, CATSPERG,
CCDC18, LNX1, FAR1, TRAPPC6B, TRIM50, TRIM74, FKBP6, OR5K1, RBM27, LAPTM4B, ZNF519, TLR9, CTNND1, BTBD18, ATP6V1E1, IMPACT, MUL1, FAM110B, GCLC, NBPF19, OR52N1, TMEM81, DEFA4, PLA2G2A, SNAPC2,
LENG8, DHRS7, GARIN1A, ANAPC15, DDI2, MMP8, AMHR2, SPATA31C1, KIF5A, SULT1A2, DIRAS2, CNTNAP4, SLX1A, SLX1B, RNFT1-DT, EIF3F, UGT3A1, RRAD, PNPLA7, SERPINA4, SERPINA5, OR5B17, PABIR3, CFAP44, CEP85L,
GUCA1ANB-GUCA1A, FOXG1, GRHL2, GOLGA8F, AGGF1, CDC23, COL6A3, ZNF91, EMSY, TMEM219, MYF6, PRAMEF7, PRAMEF6, TM4SF20, ZNRF1, SULT1C4, ETV5, SLC16A11, SCGB1D4, OR4M2B, OR4A5, KIF23, ZNF154, RBX1, MINPP1,
LMO2, ZDHHC18, TPST1, ZBTB17, ARFGAP2, KIF7, ISG20, PCNA, CDS2, COX7A2L, GPR27, RFT1, DMTF1, KLF17, TINAG, HSD17B6, ARF1, WDPCP, SLC1A7, IL1A, ZNF354C, DNAJC2, CNIH4, PKN1, HDAC8,
DNPH1, PCSK6, TMED2, SCN3A, RCSD1, FCER1A, SPATA31C2, EIF2B5, ENDOG, NDUFS3, HS3ST3B1, RBM48, OR5W2, LPL, MAP1LC3C, USP26, MCM8, KLHL36, TMSB4X, CXCL9, TSEN2, ZW10, CDH19, TCEAL6, PCDHGA9,
SLC25A21, OR10G4, SIRAL2, REPS1, UGT2B7, ST3GAL4, MAGEB16, BPIFC, DEFB129, ZNF320, TCF7L2, UCN3, SMIM19, ADH7, RAP2C, TMPRSS11F, LINC02560, OOSP4B, SPNS1, DENND4A, AKR1B10, CDR2, OR4N4, OR4N4C, PPP2R2B,
RADX, PLAUR, KIFAP3, ZNF395, IL10RA, ZNF799, ZKSCAN2, ALG1L2, TAF11L3, AADAC, AGMO, ITGBL1, MGAT4A, CEP57L1, FMO4, DERL2, TAF11L7, SUPT3H, SEPTIN8, NTS, KCNJ6, MPHOSPH9, OR6N1, ATP13A3, RHOH,
ITIH1, SLC4A9, UTS2, GPATCH1, DDX18, RGS2, COL10A1, UGT2B17, DUSP18, KRT39, MED25, ZIC1, SERPINA7, SFSWAP, PRSS21, PIK3C3, MYBPC1, APCS, SYNPO2L, ZBTB10, ARPIN-AP3S2, OSGIN2, ZNF891, ZNF10, IP6K2,
CEP76, MAGEC3, SPANXB1, HTR3E, MRTFA, NUMB, MPL, SIRPG, GIPC3, TTC1, GDPGP1, FAT2, PRIMPOL, RPRD1A, LY9, TC2N, OR5AN1, LUM, SLC35F6, CENPA, RPS21, OR8B3, NLE1, BRF2, CRYZ,
TYW3, TUBB8, DPY19L3, RFPL4A, LGALS9C, SUPT16H, AOC2, DAZAP2, LIPH, GID8, PRSS23, RRN3, UGT1A8, UGT1A10, KRTAP5-11, CALHM5, WASF2, SPMAP2L, RHOT1, MRPL44, UTP6, ZWINT, TMEM51, CNTN1, RAET1E,
WDR3, RPLP0, PLN, MUC20, NFKB2, GPR15, XG, CDH10, KCNV2, CA7, DET1, EPB41, ASB18, BCAS4, KCNJ16, GSK3A, OR52B2, CTDNEP1, FIGNL1, CD48, ZNF674, SPARCL1, HECA, MEX3C, RTN4,
VN1R1, DEFB106B, FAM47E-STBD1, EIF4EBP3, FAM90A19, LAMA4, GPC2, IL16, IFT54, ZNF280A, CDC37L1, PI4KB, MKLN1, USP17L3, USP17L2, USP17L8, TRIM73, KCNK1, IL36R, TRIM40, TBC1D15, RBM8A, TSLIG1, DHCR7, OR8J3,
SGMS2, TMEM205, RAB3D, TMPRSS2, SCN11A, WDR48, OR51T1, TECR, KCNH8, PRP4K, SULT1B1, GCGR, PCDHB2, GIMAP4, DEFB105A, PILRA, TSPAN3, TRHDE, TCHHL1, DEPDC4, SCYL2, POLR1A, SNX16, DEFB131B, SLC38A1,
MVD, RNF212B, RASGEF1B, PSMD2, RBM14-RBM4, OR51E2, OR51C1, DCST2, DCST1, FEM1C, DRC8, TENT5D, BANP, MYZAP, CCNG1, PAPLN, DDX50, IFIT5, CLN5, VAMP8, GGCX, SSX1, ZNF22, PYROXD2, SLC19A2,
FIZ1, SPOCK1, EHD2, SLC25A30, MS4A5, TNPO1, APOF, CARD16, SOX14, CHRNB3, ADGRF1, CDKL1, RNASE9, MAG, RPN2, NBPF15, OR5K4, HADH, CFC1B, GTF2H4, FAM156B, HIGD1B, BHLHE22, ALDH1L1, IFI27,
OR4L1, DDB2, SPO11, CPNE2, ETFDH, BOD1L1, GNG4, SLC9A4, ATP5MC2, POTEE, GFRA1, TIMELESS, USP32, MED7, NAALAD2, DDX10, VPS35, ORC6, GANC, DNAJB9, THAP5, PNPLA8, ARMC7, KRTAP4-5, OR2L8,
ACTR1A, NUP214, MTPAP, AK8, ST6GALNAC5, PCLO, DDX5, TBC1D31, LYZ, SLC9C2, TIMM50, SLC1A1, LMO3, RBMS2, METTL22, NUDT17, AVIL, CXCL2, SLC35F2, RAB39A, ADAMTS13, GGT1, NUAK2, TRIM6-TRIM34, ZBTB41,
OR7C1, PSMB4, CRYM, KCNC1, TRAPPC3L, SCUBE2, TENM3, REC114, NLRP1, NHLRC2, USP40, SECISBP2, LIN7C, IL11RA, MLLT10, TK1, AFMID, BEST3, CCDC74A, CASP9, UQCRFS1, FBXL4, TRIM2, ECM2, DYNLT2B,
ANGPT2, SPMIP10, ABI3, GNGT2, EPX, CYP17A1, TMED6, UNC50, TSPYL6, GAPDHS, RARB, SPAM1, ERBB3, DIAPH2, ZBED3, UXT, TMPO, CAPN3, HSPB9, HFM1, SUCO, ZNF444, ERH, ZBTB32, SIRT5,
OLFM3, MDH1, PGCKA1, NUDT12, RPP38, SDHB, EMID1, TICRR, ZNF766, ZCCHC4, DDX43, CLEC6A, NPIPB6, TNK2, MRPL48, RNF180, NMRAL1, TCTN2, GSTA3, CTRC, TRIM60, TMEM237, RABGAP1L, CDH12, AGTR1,
CCT7, GNG3, TPM1, PRRG3, ZNF728, CEP63, GDNF, MEI4, DLX6, OR4F3, MRGPRF, ARHGAP31, GAPVD1, ZNF117, RPAP2, COL9A1, SLC20A2, PRADC1, PDE8B, RAB9A, EPHA6, PLEKHG5, CBLIF, NUDT13, PTTG2,
NR1D1, FRK, RBP7, GSDMC, SPATA31H1, TBCEL, OR5T2, MRPL39, CDK5RAP2, EPHB2, SECISBP2L, PGGT1B, DGKB, WBP11, SH3BGRL, HMGN5, HERC6, B3GNT5, LIPM, RNASE11, KDM6A, RWDD1, SENP7, ABI2, MRGPRX2,
BTN1A1, LTBP4, ING3, OR4C13, ATXN1L, TNFAIP6, APH1A, SPINT2, UTP14A, TMEM140, PIGO, MRPL13, PCDHA11, TSPAN19, LRRIQ1, OR13A1, PPP1R3A, SPINT1, STAMBPL1, FRMD5, LY6G6F, AEN, ARMH1, CETP, CDH15,
LIPC, TMEM63B, ZNF716, IL1R2, CGB5, TP63, PDE3A, SCNN1B, KPLCE, SCN1A, TMEM132E, DNAL1, HOATZ, GATC, TRIAP1, PM20D1, HNRNPR, PRMT6, JPH2, GSG1, SEMA6D, CPA4, TMEM94, WDR11, BZW2,
INHA, SMARCA5, HPS3, HHLA2, ZSCAN10, MOGAT3, ZNF679, PTPN13, TSG101, SLITRK3, SLC35C1, PNKD, SLC11A1, CRYAB, SLC3A2, HTR3D, ZDHHC22, ASPN, SERTM2, RBAK-RBAKDN, NMU, EDN1, TLN2, H3C13, CYLD,
PAK4, PELI2, AEBP2, LYG2, ZNF160, CRCT1, RPP30, ARMCX5-GPRASP2, DDX11, CKAP5, FOXD3, NDUFB3, FBXW2, RIDA, ABCF2, H2BC6, IL4I1, TGFBRAP1, GPRC5C, LILRA1, EIF4A1, FN3K, CEMIP2, TCP11X2, SMIM12,
RYBP, HMGXB3, ABCE1, PHKG1, CTNNBL1, FASTKD3, RMND5B, LRRC74A, ANGEL1, BCS1L, COL3A1, RPF2, PRRT1, ZBTB7C, ZNF266, IMPG1, CRLF3, RBM5, ASRGL1, RETREG2, PRR5, TMEM86A, CCDC89, MLC1, FAM168B,
VIPR1, GPX4, TMED7-TICAM2, OR2V2, CORO2B, RASGRP3, NEK6, TXLNA, ZC3H6, REDIC1, GEMIN4, G3BP1, PARP8, TBR1, RPS6KL1, SLC19A1, ZNF584, PRAMEF12, NOMO2, PGLS, SKAP2, SARS2, FBXL7, ETDB, PPP5C,
RNF141, TMEM150B, PSMC2, NPRL2, ASAH2, SLPI, ANKRD1, INVS, SMIM38, SLC40A1, NCR3LG1, TRIM45, OR9Q2, NASP, COL4A6, KRT222, TOGARAM1, CD5L, CAPZA2, CHMP4B, SEC24C, FHIP2A, TP53BP1, AKR1C1, DNAH5,
WWTR1, HAGH, BBOX1, BCAT2, HNRNPCL1, CT83, CSNK2B, MOB1A, PCDHGB5, RPS11, TMEM212, OR2AE1, PLK4, USP48, JCAD, TUBG1, SLC37A1, IL6R, CIB3, XKR3, ATP10A, F12, MEIG1, PCDH10, BAG3,
TRIM64, FHAD1, ARL11, RAD9B, HDHD2, APBB2, CASTOR2, TCEAL7, TMEM209, PMS2, AIMP2, OR5F1, ERCC8, NDUFAF2, UBE2T, LCE1B, GOLGA6L4, HAPLN3, CFC1, MSRA, POMT1, ACTG2, TMEM225, WWP1, L3MBTL1,
DBT, IER3IP1, DCBLD1, FRMD7, ZNF428, CD72, ZNF443, MAML3, LEMD1, CDK2, NSUN5, UBAP1L, WDR91, OCEL1, CYB5R2, ZNF776, RPS27L, SH3TC2, CDC25C, HCRTR1, SPICE1, TBC1D2, LRIG2, ZBTB35, PCYOX1L,
PON2, LRP5, KRTAP9-3, TRIM23, MTERF1, ZNF577, TOM1, SPATA21, WDR5, KCNS1, ONECUT1, CYBB, SMIM35, KRTAP10-4, SLFN12L, RBM22, INTS14, GOLGA6A, OAT, OXR1, PKD2L2, AKNA, TMEM191C, ZFAND6, STK4,
ERRFI1, RBMY1J, RBMY1B, SPC25, OTUD7A, ZNF354A, MYOF, TEX36, ORAI1, RPEL1, AFG1L, ACTRT1, RASL11B, TRIM59, RIPPLY2, SELENOS, SHISA3, MYLIP, TBX20, PADI6, ARL14EPL, DEFB109B, AKAP7, KDSR-DT, PDE6A,
LETM2, MDGA1, PCDHAC2, TBC1D10C, ATIC, HNRNPLL, OR6C65, ZNF705B, PRSS51, EFHC2, CDIPT, PARS2, FARSB, SPAG4, S100A2, TUBAL3, KIR2DS2, KIR2DS4, ZCCHC10, APMAP, SLC35F1, XPO7, HOMEZ, ZSCAN4, SLC25A18,
FUT3, RPTN, ENG, OR1I1, PTGIS, PSMB5, RPL36A-HNRNPH2, ZCCHC2, ZNF441, UBAP1, TXNL1, ZFAND4, KRTAP13-4, NDUFC2, LCE3A, RGS5, TMLHE, TM4SF4, S100Z, ERICH5, GLT6D1, PIGL, PPP4C, LAP3, GASK1B,
VSIG4, DPEP3, GZMA, RAG2, HLA-F, PTPRC, MAGED4, SPATA9, ZNF490, THOC1, AVL9, REP15, LCT, UBE2E3, CHLSN, TNIK, CD9, BPGM, ZNF280C, ATAD1, SELENOP, DTYMK, BSCL2, HHIPL2, TMCO2,
ADGRE5, KPNA6, SRRT, PPP4R4, FCER1G, RNF138, HS6ST3, HLCS, CLEC10A, TBC1D7, IL15, GPHN, CTAGE9, CTAGE6, RGL4, SUPT20HL2, XIRP2, CSTL1, ATP6V0A2, TPH2, RPL13A, CPE, LRRC24, CD101, KCNK10,
FER1L5, SOD3, FOXN4, GRIA4, FBXO27, SFT2D2, SNTG1, FAM151A, LLGL1, EPHX2, GJD4, TTC29, CDSN, RAB44, CDKN3, MAP3K11, SSH1, SGPL1, SLC15A2, TRIM39, DTX4, TAPBP, RNF215, CADPS2, GLIPR1L2,
C1QTNF2, GLIS3, RHAG, USP14, RNF4, MTRF1L, ERLIN1, OR5M9, CENPH, SLC6A16, TRIM24, HKDC1, VIM, ATG5, RNF43, MAP1S, EXOC7, PYY, IL17C, SH3D19, CTDSPL2, APOL5, SCRG1, ZNF675, ZNF554,
ATN1, TAS2R8, PRKD1, CFAP91, FIGN, COMMD2, CYRIA, TMPRSS12, TNR, AHCY, HBE1, OR51B5, PRAMEF26, NLRP11, ARSG, NEBL, ZNF527, SPCS1, CASP1, KIF18B, AKAP13, KBTBD8, LAMP1, ZNF169, PPP1R16B,
DNAJC7, CLDN16, ACSM4, KLHL6, MB, PLIN4, DOCK2, SERPINB11, CYP3A4, CR1L, SLC25A36, RCBTB2, SRSF1, MAGEA9, ETDC, ZNF691, PSMD8, EEF1AKMT2, FUT8, ARF6, CHD4, OSTN, CA5A, MTHFD2, BRK1,
UNG, TFF2, SPMIP7, SPPL2B, LSM7, DAPK1, CARHSP1, IFITM2, SLC25A16, ZNF585A, LIPE, HSP90B1, GCHFR, ARHGEF19, RGPD4, NFE2L1, TEX11, DUOX1, MRPL55, AGBL2, ASF1B, TAF12, CCDC144A, GPRASP1, EBLN1,
PSTK, GPX3, PDLIM2, CYLC2, CHST12, PRKAR2A, SLCO1B3, ZNF292, IRF2-DT, PTPRF, ZNF705G, LRRC72, HACD4, SERPINA9, FRMD4A, IFT22, RPS21-DT, ZNF700, CABYR, CSTF3, GZMM, SFXN1, MYL7, ZNF562, SYCE1L,
CRB3, MAPK7, NRG4, TAFA4, TAAR2, UBL7, SCPEP1, BMP10, LOC107985101, MED9, ZNF705D, CHGA, BAX, CCDC196, GRINA, FAM168A, PCDHB13, NPIPB8, TPSB2, FIGLA, LMOD3, GTF2H2, MAP4K4, POP7, RDM1,
INSYN2B, GPR61, FAM111B, TMEM151A, ZNF705A, PPFIA1, PARD3, POLD2, NUF2, GABRA1, PPP3R1, TNRC6C, CD4, S1PR3, ELOC, DDX59, ITGAV, MYRF, CXXC1, TMEM242, KBTBD4, MPP3, GUCY1A1, DAD1, ANKRD55,
EIF4B, GALR3, LIN28B, FAM9B, IL32, RPS27A, MINAR2, ICE1, POPDC3, ATP1B2, MYO1E, ZZEF1, POLDIP3, GABRR3, ZNF222, PTPN1, RAB3IL1, OR51B6, BAG6, RBMXL2, GRAMD1C, ZNF708, SUMO4, UPF3A, BIRC5,
NEIL1, SYNE4, ZWILCH, MADCAM1, UBE2I, ATP6V0A1, MRPS10, M6PR, SCGB1D1, ALDH2, RMI1, EXD1, TAGLN3, ZNF30, NADK, CPAMD8, PPP3CB, ZUP1, YBX1, MOK, OR8U1, ZNF415, PRB4, PHC1, YIPF4,
TMEM191B, IFNA2, TNS2, RAB7A, RASSF9, DLEC1, PLSCR5, POLK, SPATA31F3, GNAS, KLK10, KANSL1L, ACP4, BRS3, MYG1, SNRPF, TRAIP, FASTKD1, NAGLU, SKAP1, OR56B1, ID2, ZNF599, CFAP141, CPNE5,
MRPL30, ARHGEF5, PPIAP39, NOP2, TMEM102, TTC8, ZNF304, KLHL13, VPS35L, IL34, BTN3A3, SLC60A2, NIPAL1, INHBE, COL6A5, FGF14, APOL2, WDR45, UBP1, FBXL22, SCML1, KASH5, SRSF3, EVX1, SMIM29,
MTG1, SLC26A7, PPP1R42, TAB1, YBEY, MCM3AP, SPDYE6, SLC30A10, EIF2S2, DOC2A, MYADML2, GTF3C6, CRY1, UNC45B, FFAR2, COX14, RPS28, ELANE, SLC6A4, OR4E1, PPIE, SLC25A27, CYP39A1, PLEKHM2, CFTR,
DCAF11, LAMB3, SLC4A1AP, CCL25, GTF2IRD1, COX6A1, NUDT16, ZNRF2, ECM1, PEX11A, SLC35G6, WDR93, STX3, GET3, ZBED5, SPAG6, TPSAB1, ARFIP1, ASL, RNASE4, CSN1S1, GLRB, BRINP3, DNAJC9, NUGGC,
CHMP6, NCF2, P2RX4, LRCOL1, AGMAT, HSD17B8, ZNF33B, TSTD1, OR2A4, NSUN3, GYPB, ZNF69, CRIPT, RNASE8, ANGPTL4, PPP1R17, GCC2, STX1B, GPRC5A, TAF1A, BTNL8, RTL1, PCDHB14, NFATC2, FAM156A,
GORAB, COL21A1, NUBPL, LETM1, HSF2, ACTN2, CTDSPL, RPP40, AHSG, LGALS16, PSKH2, PEBP1, VSIG10, ETFRF1, ACTL6A, DHX38, SPCS3, MICU3, HBQ1, HSD17B3, MICAL2, METAP2, C5AR1, CDCA4, NSRP1,
PRRG2, SLC25A46, GPAM, C1GALT1C1L, LURAP1, SLC12A3, IDO1, REXO5, PUM3, ZNF480, RPL30, DEFA6, PPP1CB, CSDE1, EIF3I, DDI1, ALDH9A1, ZNF221, MMAB, MVK, FAM240B, LPO, KCNE4, THOP1, IGSF1,
TBC1D8, CNOT11, PATJ, DGAT2, RHNO1, HLA-DQB2, GIMAP2, PRAMEF10, POLR1D, DAPK2, EFEMP2, SOAT1, ZBTB42, NEDD1, CDC73, PGM1, PLP1, CSE1L, DNAJB13, ACMSD, GSN, IL22RA2, ATCAY, JARID2, CCL19,
OR6C70, TMEM17, ARHGEF7, NCAN, SLC25A52, CSMD2, MYH15, IL3, TGFB1I1, BTBD8, FAM236C, CRIM1, SLC13A1, OR14K1, PNLIPRP2, TRMU, SZRD1, MLXIP, PTPRA, UBE2R2, SLC24A5, SPIN2A, BRIP1, MBLAC1, REG1B,
SNRPA1, ATP13A1, ZFYVE19, RPLP2, EMP1, SLC38A3, SMIM10L2B, NAPEPLD, GUCA1C, DLX4, SMIM5, ACKR5, GUCY2F, DEDD2, RECQL, UBE2V2, DHDH, SPATC1, LEKR1, TPD52L2, TLR10, ANAPC11, UTY, KLK1, SLC51A

Gene set: GFI1
growth factor independent 1 transcription repressor. This gene encodes a nuclear zinc finger protein that functions as a transcriptional repressor. This protein plays a role in diverse developmental contexts, including hematopoiesis and oncogenesis. It functions as part of a complex along with other cofactors to control histone modifications that lead to silencing of the target gene promoters. Mutations in this gene cause autosomal dominant severe congenital neutropenia, and also dominant nonimmune chronic idiopathic neutropenia of adults, which are heterogeneous hematopoietic disorders that cause predispositions to leukemias and infections. Multiple alternatively spliced variants, encoding the same protein, have been identified for this gene. [provided by RefSeq, Jul 2008] (NCBI Entrez Gene Database, 2672)
Link: https://ncbi.nlm.nih.gov/gene/2672
